Organism: Homo sapiens
Source: Harmonizome
protein subcellular localization evidence scores by manual literature curation

CHURC1, FNTA (protein farnesyltransferase complex; A protein complex that possesses protein farnesyltransferase activity. (Gene Ontology, GO_0005965))
GAR1 (box h/aca snornp complex; A box H/ACA RNP complex that is located in the nucleolus. (Gene Ontology, GO_0031429))
SERPINA5 (protease inhibitor complex; A heterodimeric protein complex that contains a protease inhibitor and a protease; formation of the complex inhibits protease activity. (Gene Ontology, GO_0097179))
OS9, AMFR, DERL1, VCP (er ubiquitin ligase complex; A ubiquitin ligase complex found in the ER. (Gene Ontology, GO_0000835))
LAMP1, HRG (phagolysosome membrane; The lipid bilayer surrounding a phagolysosome. (Gene Ontology, GO_0061474))
CYLC1, ACR, DLD (acrosomal matrix; A structural framework, or 'dense core' at the interior of an acrosome. May regulate the distribution of hydrolases within the acrosome and their release during the acrosome reaction. (Gene Ontology, GO_0043159))
IMMP2L (mitochondrial inner membrane peptidase complex; Protease complex of the mitochondrial inner membrane, consisting of at least two subunits, involved in processing of both nuclear- and mitochondrially-encoded proteins targeted to the intermembrane space. (Gene Ontology, GO_0042720))
C1QB, C1QA (complement component c1 complex; A protein complex composed of six subunits of C1q, each formed of the three homologous polypeptide chains C1QA, C1QB, and C1QB, and tetramer of two C1QR and two C1QS polypeptide chains. (Gene Ontology, GO_0005602))
RAD21L1, REC8, RAD21, SMC1B, STAG3, SMC3 (nuclear cohesin complex; A cohesin complex required for cohesion between sister chromatids that remain in the nucleus. (Gene Ontology, GO_0000798))
AQP1, BICD1, TMEM229A (intracellular region of host; That space within the plasma membrane of a host cell. (Gene Ontology, GO_0043656))
IGHA2, IGHA1, JCHAIN (secretory dimeric iga immunoglobulin complex; A dimeric form of secretory IgA immunoglobulin complex. (Gene Ontology, GO_0071752))
EEF1A1, EEF1B2, EEF1D, EEF1A2 (eukaryotic translation elongation factor 1 complex; A multisubunit nucleotide exchange complex that binds GTP and aminoacyl-tRNAs, and catalyzes their codon-dependent placement at the A-site of the ribosome. In humans, the complex is composed of four subunits, alpha, beta, delta and gamma. (Gene Ontology, GO_0005853))
ACLY (citrate lyase complex; Citrate lyase is a multienzyme complex with three constituents: the alpha subunit, citrate-ACP transferase; the beta subunit, citryl-ACP lyase; and the gamma subunit, an acyl-carrier protein which also carries the prosthetic group components. All three subunits are required for citrate lyase enzyme activity. (Gene Ontology, GO_0009346))
SNAPC4 (snrna-activating protein complex; A protein complex that recognizes the proximal sequence element of RNA polymerase II and III snRNA promoters. (Gene Ontology, GO_0019185))
ENY2 (transcription export complex 2; A protein complex that couples SAGA-dependent gene expression to mRNA export at the inner side of the nuclear pore complex (NPC). The TREX-2 complex is tethered to the inner side of the NPC via the nucleoporins Nup1 and Nup60; in S. cerevisiae it contains Sac3p, Thp1p, Sus1p and Cdc31p. (Gene Ontology, GO_0070390))
STXBP2, PRF1, RNF19B, LAMP1 (cytolytic granule; A specialized secretory lysosome that is present in cells with cytolytic capability such as cytotoxic T lymphocytes and natural killer cells. Cytolytic granules mediate the storage and regulated excretion of lytic molecules for killing of target cells. (Gene Ontology, GO_0044194))
SFR1, SWI5 (swi5-sfr1 complex; A conserved DNA recombinase mediator complex that contains two Swi5 monomers and one Sfr1 monomer in Schizosaccharomyces, or orthologs thereof (e.g. Sae3p and Mei5p in Saccharomyces). (Gene Ontology, GO_0032798))
TRPM1, GRM6 (new growing cell tip; A cell tip that was newly formed at the last cell division, and that has started to grow after the cell has activated bipolar cell growth (i.e. in which new end take-off, NETO, has taken place). New end take-off is when monopolar cells initiate bipolar growth. (Gene Ontology, GO_0035841))
TRMT61A, TRMT61B (trna methyltransferase complex; A multimeric protein complex involved in the methylation of specific nucleotides in tRNA. (Gene Ontology, GO_0043527))
TMEM229A (host cell nucleus; A membrane-bounded organelle as it is found in the host cell in which chromosomes are housed and replicated. The host is defined as the larger of the organisms involved in a symbiotic interaction. (Gene Ontology, GO_0042025))
LAMP3, ABCA3 (alveolar lamellar body membrane; The lipid bilayer surrounding an alveolar lamellar body, a specialized secretory organelle found in type II pneumocytes and involved in the synthesis, secretion, and reutilization of pulmonary surfactant. (Gene Ontology, GO_0097233))
SDHA, SDHC, SDHB, SDHD (mitochondrial respiratory chain complex ii; A protein complex located in the mitochondrial inner membrane that forms part of the mitochondrial respiratory chain. Contains the four polypeptide subunits of succinate dehydrogenase, flavin-adenine dinucleotide and iron-sulfur. Catalyzes the oxidation of succinate by ubiquinone. Connects the TCA cycle with the respiratory chain. (Gene Ontology, GO_0005749))
MYBBP1A (nls-dependent protein nuclear import complex; A protein complex which usually consists of three components, e.g. in Xenopus, the importin alpha and beta-subunits and any protein which has a nuclear localization sequence (NLS). The complex acts to import proteins with an NLS into the nucleus through a nuclear pore. (Gene Ontology, GO_0042564))
IGF1, IGFBP3, IGFBP5 (insulin-like growth factor binding protein complex; A complex of proteins which includes the insulin-like growth factor (IGF) and a number of IGF-binding proteins. The complex plays a role in growth and development. (Gene Ontology, GO_0016942))
CRIPTO, ITGA2, DAG1, P2RX1, SLC11A1, SGMS2 (cell envelope; An envelope that surrounds a bacterial cell and includes the cytoplasmic membrane and everything external, encompassing the periplasmic space, cell wall, and outer membrane if present. (Gene Ontology, GO_0030313))
RAB27A, SYTL2, UNC13D, ANXA13, AQP2, PI4K2A (exocytic vesicle; A transport vesicle that mediates transport from an intracellular compartment to the plasma membrane, and fuses with the plasma membrane to release various cargo molecules, such as proteins or hormones, by exocytosis. (Gene Ontology, GO_0070382))
CLEC3B, CDKN2AIP, SURF6, FBL, FBLL1 (granular component; A structure found in the nucleolus, which contains nearly completed preribosomal particles destined for the cytoplasm. (Gene Ontology, GO_0001652))
JUP (gamma-catenin-tcf7l2 complex; A protein complex that contains gamma-catenin and TCF7L2 (TCF4), binds to the TCF DNA motif within a promoter element, and is involved in the regulation of WNT target gene transcription. (Gene Ontology, GO_0071665))
INHBA (activin a complex; A nonsteroidal regulator, composed of two covalently linked inhibin beta-A subunits (sometimes known as activin beta-A or activin/inhibin beta-A). (Gene Ontology, GO_0043509))
SLC18A2, SLC18A1, SYT1, VAMP2, RAB3A (clathrin-sculpted monoamine transport vesicle; A clathrin-sculpted lipid bilayer membrane-enclosed vesicle after clathrin release and containing monoamines. (Gene Ontology, GO_0070081))

Collection: COMPARTMENTS Curated Protein Localization Evidence Scores
